Taxus chinensis: curated Gene Ontology annotations
Source: UniProt-GOA
Evidence codes: IDA direct assay; IEP expression pattern; ISS sequence or structural similarity; TAS traceable author statement

chloroplast (cellular component, GO:0009507)
- TDC2 (Taxadiene synthase 2, chloroplastic): located in, ISS
- TDC1 (Taxadiene synthase 1, chloroplastic): located in, IDA PMID:38271490

endoplasmic reticulum (cellular component, GO:0005783)
- KI387_033096 (C4-beta,C20-epoxidase): located in, IDA PMID:37897038
- T2'aOH (Taxane 2'-alpha-hydroxylase): located in, IDA PMID:37897038
- T13aOH (Taxane 13-alpha-hydroxylase): located in, IDA PMID:38271490
- TOT1 (Taxane oxetanase 1): located in, IDA PMID:38271490
- TAT (Taxadien-5-alpha-ol O-acetyltransferase): located in, IDA PMID:37897038
- T7BOH (Taxane 7-beta-hydroxylase): located in, IDA PMID:38271490
- T2AOH (Taxane 2-alpha-hydroxylase): located in, IDA PMID:38271490
- T9aOH (Taxane 9-alpha-hydroxylase 1): located in, IDA PMID:38271490; located in, IDA PMID:37897038
- CYP725A54 (11,12-secotaxane synthase): located in, ISS
- PCL (Beta-phenylalanine coenzyme A ligase): located in, IDA PMID:37897038
- T1bOH (Taxane 1-beta-hydroxylase): located in, IDA PMID:37897038
- T5aOH (Taxadiene 5-alpha-hydroxylase 1): located in, IDA PMID:38271490; located in, IDA PMID:37897038

alkaloid biosynthetic process (biological process, GO:0009821)
- PAM (Phenylalanine aminomutase (L-beta-phenylalanine forming)): involved in, TAS PMID:24786474

paclitaxel biosynthetic process (biological process, GO:0042617)
- TDC2: involved in, IDA PMID:34267359
- KI387_033096: involved in, IDA PMID:37897038
- T2'aOH: involved in, IDA; involved in, IDA PMID:37897038
- TBT (2-alpha-hydroxytaxane 2-O-benzoyltransferase): involved in, IDA PMID:37897038; involved in, IDA PMID:38271490
- TDC1: involved in, IDA PMID:37897038; involved in, IDA PMID:38271490; involved in, IDA PMID:34267359
- T13aOH: involved in, IDA PMID:37897038; involved in, IDA PMID:38129385; involved in, IDA PMID:38271490
- TOT1: involved in, IDA PMID:38271490
- TAT: involved in, IDA PMID:38271490; involved in, IDA PMID:37897038; involved in, IDA PMID:10666320
- T14bOH (Taxane 14-beta-hydroxylase): involved in, ISS
- T10bOH (Taxane 10-beta-hydroxylase): involved in, IDA PMID:37897038
- T7BOH: involved in, IDA PMID:37897038; involved in, IDA PMID:38271490
- T2AOH: involved in, IDA PMID:37897038; involved in, IDA PMID:38271490
- T9aOH: involved in, IDA PMID:38271490; involved in, IDA PMID:37897038
- CYP725A54: involved in, IDA PMID:38129385
- PAM: involved in, TAS PMID:24786474
- T9aO (Taxane 9-alpha-oxidase): involved in, IDA PMID:37897038
- DBAT (10-deacetyl baccatin III-10-O-acetyl transferase): involved in, IDA PMID:37897038; involved in, IDA
- PCL: acts upstream of or within, IDA PMID:37897038; acts upstream of or within, ISS
- T1bOH: involved in, IDA PMID:37897038
- T5aOH: involved in, IDA PMID:37897038; involved in, IDA PMID:38129385; involved in, IDA PMID:38271490

phenylpropanoid metabolic process (biological process, GO:0009698)
- PCL: involved in, IDA PMID:37897038; involved in, ISS

protein homotetramerization (biological process, GO:0051289)
- PAM: involved in, IDA PMID:24786474

response to jasmonic acid (biological process, GO:0009753)
- TDC2: involved in, IEP PMID:34267359
- TBT: involved in, IEP PMID:38271490
- TDC1: involved in, IEP PMID:38271490; involved in, IEP PMID:34267359
- T13aOH: involved in, IEP PMID:38271490
- TOT1: involved in, IEP PMID:38271490
- TAT: involved in, IEP PMID:38271490
- T14bOH: involved in, IEP PMID:38271490; involved in, IEP PMID:37897038
- T10bOH: involved in, IEP PMID:37897038
- T7BOH: involved in, IEP PMID:37897038; involved in, IEP PMID:38271490
- BAPT (Baccatin III:3-amino-3-phenylpropanoyltransferase): involved in, IEP PMID:38271490
- T2AOH: involved in, IEP PMID:37897038; involved in, IEP PMID:38271490
- T9aOH: involved in, IEP PMID:38271490; involved in, IEP PMID:37897038
- T9aO: involved in, IEP PMID:37897038
- T1bOH: involved in, IEP PMID:37897038
- T5aOH: involved in, IEP PMID:38271490; involved in, IEP PMID:34267359

10-deacetylbaccatin III 10-O-acetyltransferase activity (molecular function, GO:0050643)
- DBAT: enables, IDA PMID:37897038; enables, IDA

2-alpha-hydroxytaxane 2-O-benzoyltransferase activity (molecular function, GO:0050642)
- TBT: enables, IDA PMID:37897038; enables, IDA PMID:38271490

4-coumarate-CoA ligase activity (molecular function, GO:0016207)
- PCL: enables, ISS

CoA-ligase activity (molecular function, GO:0016405)
- PCL: enables, IDA PMID:37897038; enables, ISS

dioxygenase activity (molecular function, GO:0051213)
- KI387_033096: enables, IDA PMID:37897038
- T9aO: enables, IDA PMID:37897038

intramolecular aminotransferase activity (molecular function, GO:0016869)
- PAM: enables, IDA PMID:24786474

monooxygenase activity (molecular function, GO:0004497)
- T2'aOH: enables, IDA; enables, IDA PMID:37897038
- T1bOH: enables, IDA PMID:37897038

oxidoreductase activity (molecular function, GO:0016491)
- KI387_033096: enables, IDA PMID:37897038

oxidoreductase activity, acting on paired donors, with incorporation or reduction of molecular oxygen (molecular function, GO:0016705)
- T10bOH: enables, IDA PMID:37897038
- CYP725A54: enables, IDA PMID:38129385

oxidoreductase activity, acting on paired donors, with incorporation or reduction of molecular oxygen, reduced flavin or flavoprotein as one donor, and incorporation of one atom of oxygen (molecular function, GO:0016712)
- T13aOH: enables, IDA PMID:38129385
- TOT1: enables, IDA PMID:38271490
- T2AOH: enables, IDA PMID:37897038; enables, IDA PMID:38271490
- T9aOH: enables, IDA PMID:38271490; enables, IDA PMID:37897038

taxadien-5-alpha-ol O-acetyltransferase activity (molecular function, GO:0050638)
- TAT: enables, IDA PMID:38271490; enables, IDA PMID:37897038; enables, IDA PMID:10666320

taxadiene 5-alpha-hydroxylase activity (molecular function, GO:0050604)
- T5aOH: enables, IDA PMID:37897038; enables, IDA PMID:38129385; enables, IDA PMID:38271490

taxadiene synthase activity (molecular function, GO:0050553)
- TDC2: enables, IDA PMID:34267359
- TDC1: enables, IDA PMID:37897038; enables, IDA PMID:38271490; enables, IDA PMID:34267359

taxane 10-beta-hydroxylase activity (molecular function, GO:0050597)
- T10bOH: enables, IDA PMID:37897038

taxane 13-alpha-hydroxylase activity (molecular function, GO:0050598)
- T13aOH: enables, IDA PMID:37897038; enables, IDA PMID:38271490

taxoid 14-beta-hydroxylase activity (molecular function, GO:0036203)
- T14bOH: enables, ISS

taxoid 2alpha-hydroxylase activity (molecular function, GO:0102365)
- T2AOH: enables, IDA PMID:37897038; enables, IDA PMID:38271490

taxoid 7beta-hydroxylase activity (molecular function, GO:0036239)
- T7BOH: enables, IDA PMID:37897038; enables, IDA PMID:38271490
